Gene list: Squamous cell carcinoma of penis
Species: Homo sapiens
Database: Enrichr library DisGeNET
Set type: genes associated with a disease
Resource: https://www.disgenet.org

Genes (19):
EGFR CCND1 FHIT ANXA1 HRAS BRAF RASSF1 WNT4 MIR218-1 ERBB2 MIR146A MTOR ARID1A MYC CDKN2A PTEN CD82 TP53 THBS1
